Organism: Homo sapiens
Source: Orphanet rare diseases and associated genes

Associated genes (4):
- SLC36A2 (solute carrier family 36 member 2): disease-causing germline mutation(s), PMID:19033659
- SLC6A18 (solute carrier family 6 member 18): candidate gene tested, (not yet assessed) PMID:19033659
- SLC6A19 (solute carrier family 6 member 19): candidate gene tested, (not yet assessed) PMID:19033659
- SLC6A20 (solute carrier family 6 member 20): candidate gene tested, (not yet assessed) PMID:19033659

Disease: Iminoglycinuria
A rare inborn error of metabolism characterized by elevated levels of imino acids (proline, hydroxyproline) and glycine in urine due to defective reabsorption in the kidney. The condition is considered benign and not associated with any specific clinical phenotype. Mode of inheritance is autosomal recessive.
Identifier: ORPHA:42062
Parent terms: is a Disorder of neutral amino acid transport
